# UCK1

Organism: Homo sapiens
Source: miEAA, NPInter mature

microRNAs (12):
hsa-miR-191-3p, hsa-miR-194-3p, hsa-miR-326, hsa-miR-378a-3p, hsa-miR-378b, hsa-miR-378c, hsa-miR-378d, hsa-miR-378e, hsa-miR-378f, hsa-miR-378h, hsa-miR-378i, hsa-miR-422a
